abnormal spatial learning
Mus musculus, Mouse Genome Informatics, Mammalian Phenotype annotations of single-gene genotypes

anomaly in the ability to ascertain or acquire spatial location information in order to improve navigation or other behavior using such location cues

Identifier: MP:0001463
Synonyms: spatial learning abnormalities
Parent terms: is a abnormal learning/memory/conditioning
Child terms with annotated genes: enhanced spatial learning (11); impaired spatial learning (92)

Genes whose perturbation gives this phenotype (173):
- Adam11 (a disintegrin and metallopeptidase domain 11): Adam11<tm1Sag>/Adam11<tm1Sag> PMID:16504143
- Adcy1: Adcy1<tm1Drs>/Adcy1<tm1Drs> PMID:7816821
- Add2: Add2<tm1Llp>/Add2<tm1Llp> PMID:15728854
- Adra1b (adrenergic receptor, alpha 1b): Adra1b<tm1Cta>/Adra1b<tm1Cta> PMID:11222061
- Aff2: Aff2<tm1Dln>/Y PMID:11923441
- Aga: Aga<tm1Pltn>/Aga<tm1Pltn> PMID:9425233
- Akap5: Akap5<tm1.1Jsco>/Akap5<tm1.1Jsco> PMID:18711127
- Amph: Amph<tm1Pdc>/Amph<tm1Pdc> PMID:11879655
- Apbb1: Apbb1<tm1Quhu>/Apbb1<tm1Quhu> PMID:14689444; Apbb1<tm1Quhu>/Apbb1<+> PMID:14689444
- Apod: Apod<tm1Dsan>/Apod<tm1Dsan> PMID:18419796
- Apoe: Apoe<tm1Unc>/Apoe<tm1Unc> PMID:12220566; Apoe<tm1Unc>/Apoe<tm1Unc> PMID:9724804; Apoe<tm1Unc>/Apoe<tm1Unc> PMID:11476599
- App (amyloid beta precursor protein): App<tm1Dbo>/App<tm1Dbo> PMID:10188929; App<tm1Ini>/App<+> PMID:15147316; App<tm1Cwe>/App<tm1Cwe> PMID:17634375
- Arc: Arc<tm1.1Kuhl>/Arc<tm1.1Kuhl> PMID:17088210
- Arhgef6 (Rac/Cdc42 guanine nucleotide exchange factor 6): Arhgef6<tm1Kkut>/Y PMID:21989057
- Arhgef9: Arhgef9<tm1.1Betz>/Y PMID:17690689
- Arsa: Arsa<tm1Gie>/Arsa<tm1Gie> PMID:8962139; Arsa<tm1Gie>/Arsa<tm1Gie> PMID:11430883
- Arsg (arylsulfatase G): Arsg<tm1Tdi>/Arsg<tm1Tdi> PMID:22689975
- Arx: Arx<tm3Kki>/Y PMID:19605412; Arx<tm4Kki>/Y PMID:19605412
- Asic1: Asic1<tm1Wsh>/Asic1<tm1Wsh> PMID:11988176
- Atp13a2: Atp13a2<tm1Pjsch>/Atp13a2<tm1Pjsch> PMID:23393156
- Atp1a2: Atp1a2<tm2Ling>/Atp1a2<+> PMID:17234593
- Atp1a3 (ATPase, Na+/K+ transporting, alpha 3 polypeptide): Atp1a3<tm1Ling>/Atp1a3<+> PMID:17234593
- Atxn1: Atxn1<tm1Hzo>/Atxn1<+> PMID:12086639
- B3gat1: B3gat1<tm1Tkaw>/B3gat1<tm1Tkaw> PMID:12032138
- B4galt2: B4galt2<tm1Masn>/B4galt2<tm1Masn> PMID:19265195
- Bace1 (beta-site APP cleaving enzyme 1): Bace1<tm1Pcw>/Bace1<tm1Pcw> PMID:16354928
- Baiap2: Baiap2<Gt(XG757)Byg>/Baiap2<Gt(XG757)Byg> PMID:19193906
- Borcs7: Borcs7<Q87X>/Borcs7<Q87X> PMID:30067980
- Cacna1b (calcium channel, voltage-dependent, N type, alpha 1B subunit): Cacna1b<tm1Hssh>/Cacna1b<tm1Hssh> PMID:16939638
- Camk2a: Camk2a<tm3Sva>/Camk2a<tm3Sva> PMID:12408851; Camk2a<tm4Sva>/Camk2a<tm4Sva> PMID:12408851; Camk2a<tm5Sva>/Camk2a<tm5Sva> PMID:12408851; 2 more
- Camkk2: Camkk2<tm1Kpg>/Camkk2<tm1Kpg> PMID:14586002
- Ccl3: Ccl3<tm1Unc>/Ccl3<tm1Unc> PMID:19729478
- Ccr5: Ccr5<tm1Kuz>/Ccr5<tm1Kuz> PMID:19729478
- Cdk5r1: Cdk5r1<tm1Ohsh>/Cdk5r1<tm1Ohsh> PMID:15992381
- Chrd (chordin): Chrd<tm1Emdr>/Chrd<tm1Emdr> PMID:17634368
- Chrna7 (cholinergic receptor, nicotinic, alpha polypeptide 7): Chrna7<tm1Bay>/Chrna7<tm1Bay> PMID:10454356
- Chst10: Chst10<tm1Msch>/Chst10<tm1Msch> PMID:12213450
- Ckb: Ckb<tm1Bew>/Ckb<tm1Bew> PMID:12059977
- Ckmt1: Ckmt1<tm2Bew>/Ckmt1<tm2Bew> PMID:14977190
- Clock: Clock<m1Jt>/Clock<m1Jt> PMID:16732766
- Cplx2 (complexin 2): Cplx2<tm1Bros>/Cplx2<tm1Bros> PMID:12915444; Cplx2<tm1Bros>/Cplx2<tm1Bros> PMID:20412316
- Cpt1c: Cpt1c<tm1Fghe>/Cpt1c<tm1Fghe> PMID:22539351
- Creb1: Creb1<tm1Gsc>/Creb1<tm1Gsc> PMID:7923378
- Crmp1: Crmp1<tm1.1Swl>/Crmp1<tm1.1Swl> PMID:17344389
- Ctnnd2: Ctnnd2<tm1Lxin>/Ctnnd2<tm1Lxin> PMID:15380068
- Cybb: Cybb<tm1Din>/Cybb<tm1Din> PMID:16847341
- Dcdc2a: Dcdc2a<tm1.2Jjlo>/Dcdc2a<tm1.2Jjlo> PMID:21883923
- Dcx: Dcx<tm1Caw>/Dcx<+> PMID:12196578
- Dffa: Dffa<tm1Mxu>/Dffa<tm1Mxu> PMID:10837799
- Disc1: Disc1<Rgsc1390>/Disc1<Rgsc1390> PMID:17481393
- Dlg3: Dlg3<tm1Grnt>/Y PMID:17344405
- Dlg4: Dlg4<tm1Grnt>/Dlg4<tm1Grnt> PMID:12427827; Dlg4<tm1.1Tdoi>/Dlg4<tm1.1Tdoi> PMID:23268962
- Dlgap2: Dlgap2<tm1.1Ssfg>/Dlgap2<tm1.1Ssfg> PMID:25071926
- Drd1: Drd1<tm1Jcd>/Drd1<tm1Jcd> PMID:10585522
- Eif4ebp2: Eif4ebp2<tm1Klan>/Eif4ebp2<tm1Klan> PMID:16237163
- En2: En2<tm1Alj>/En2<tm1Alj> PMID:16935268
- Epha6: Epha6<tm1Lex>/Epha6<tm1Lex> PMID:18450376
- Esr2 (estrogen receptor 2 (beta)): Esr2<tm1Unc>/Esr2<tm1Unc> PMID:11891272
- Fa2h (fatty acid 2-hydroxylase): Fa2h<tm1.1Hama>/Fa2h<tm1.1Hama> PMID:21491498
- Fas: Fas<lpr>/Fas<lpr> PMID:8496852
- Fmr1: Fmr1<tm1Cgr>/Y PMID:26306459; Fmr1<tm1Cgr>/Y PMID:8033209; Fmr1<tm1Cgr>/Y PMID:8844056; 1 more
- Fos: Fos<tm1Pa>/Fos<tm1Pa> PMID:7922576; Fos<tm2(Fosl1)Wag>/Fos<tm2(Fosl1)Wag> PMID:15519672
- Foxb1 (forkhead box B1): Foxb1<tm1Pgr>/Foxb1<tm1Pgr> PMID:15654859
- Fxr2: Fxr2<tm1Cgr>/Fxr2<tm1Cgr> PMID:11875043
- Fyn: Fyn<tm1Sor>/Fyn<tm1Sor> PMID:1361685
- Fzd9: Fzd9<tm1Sjp>/Fzd9<tm1Sjp> PMID:15930120
- Gabra5: Gabra5<tm1Twr>/Gabra5<tm1Twr> PMID:16597725; Gabra5<tm1Twr>/Gabra5<tm1Twr> PMID:12097508
- Git1: Git1<Gt(FHCRC-GT-S10-12C1)Sor>/Git1<Gt(FHCRC-GT-S10-12C1)Sor> PMID:21499268
- Grid2: Grid2<Lc>/Grid2<+> PMID:8848495
- Grin1: Grin1<tm1Blt>/Grin1<tm1Blt> PMID:10818139
- Grin2a: Grin2a<tm1Mim>/Grin2a<tm1Mim> PMID:7816096
- Grm1: Grm1<tm1Crpl>/Grm1<tm1Crpl> PMID:7969468
- Grm5: Grm5<tm1Rod>/Grm5<tm1Rod> PMID:9185557
- Grn: Grn<tm1.1Geno>/Grn<tm1.1Geno> PMID:22733568
- Hcn1: Hcn1<tm2Kndl>/Hcn1<tm2Kndl> PMID:14651847
- Hdc: Hdc<tm1Nagy>/Hdc<tm1Nagy> PMID:16310870
- Hrh3: Hrh3<tm1Twl>/Hrh3<tm1Twl> PMID:15078574
- Hsd11b1: Hsd11b1<tm1Yko>/Hsd11b1<tm1Yko> PMID:11274359
- Htr1a: Htr1a<tm1Toth>/Htr1a<tm1Toth> PMID:11121072
- Htr1b: Htr1b<tm1Rhn>/Htr1b<tm1Rhn> PMID:12798274
- Htr2c: Htr2c<tm1Jul>/Y PMID:9844009
- Idua: Idua<tm1Clk>/Idua<tm1Clk> PMID:18022143
- Il6 (interleukin 6): Il6<tm1Kopf>/Il6<tm1Kopf> PMID:19378383; Il6<tm1Poli>/Il6<tm1Poli> PMID:15265638
- Itsn1: Itsn1<Gt(pT1ATGBetageo)1Ruiz>/Itsn1<Gt(pT1ATGBetageo)1Ruiz> PMID:23447614
- Kcnab1: Kcnab1<tm1Sva>/Kcnab1<tm1Sva> PMID:10454353; Kcnab1<tm1Sva>/Kcnab1<tm1Sva> PMID:15530391
- Kcnab2: Kcnab2<tm1Kmc>/Kcnab2<tm1Kmc> PMID:21209188
- Kcnip3 (Kv channel interacting protein 3, calsenilin): Kcnip3<tm1Bux>/Kcnip3<tm1Bux> PMID:14534243
- Kcnn2: Kcnn2<tm2Jpad>/Kcnn2<+> PMID:16467533
- Kif17: Kif17<tm1Noh>/Kif17<tm1Noh> PMID:21521616
- L1cam: L1cam<tm1Sor>/Y PMID:9580664
- Ldlr: Ldlr<tm1Her>/Ldlr<tm1Her> PMID:15207278; Ldlr<tm1Her>/Ldlr<tm1Her> PMID:18466986
- Lepr: Lepr<db>/Lepr<db> PMID:12150780
- Lhx8 (LIM homeobox protein 8): Lhx8<tm1Vpa>/Lhx8<tm1Vpa> PMID:15978004
- Lrp8: Lrp8<tm1Her>/Lrp8<tm1Her> PMID:16102539; Lrp8<tm3Her>/Lrp8<tm3Her> PMID:16102539
- Lrpap1: Lrpap1<tm1Her>/Lrpap1<tm1Her> PMID:10363810
- Lrrn4: Lrrn4<tm1Ami>/Lrrn4<tm1Ami> PMID:15870286
- Man2b1: Man2b1<tm1Psa>/Man2b1<tm1Psa> PMID:16014715
- Mapk1: Mapk1<tm1Kuta>/Mapk1<tm1Kuta> PMID:17913910
- Mapt: Mapt<tm3(Hdac2)Jae>/Mapt<tm3(Hdac2)Jae> PMID:19424149
- Mbd1: Mbd1<tm1Fhg>/Mbd1<tm1Fhg> PMID:12748381
- Mbp: Mbp<shi>/Mbp<shi> PMID:2465759
- Nbea: Nbea<Tg(GH1)240BNec>/Nbea<+> PMID:23153818
- Ncam1: Ncam1<tm1Cgn>/Ncam1<tm1Cgn> PMID:8107803
- Ncf1: Ncf1<tm1Shl>/Ncf1<tm1Shl> PMID:16847341
- Ncoa1: Ncoa1<tm1Bwo>/Ncoa1<tm1Bwo> PMID:12514218
- Ndn: Ndn<tm1.1Mus>/Ndn<+> PMID:11115855
- Ndrg4 (N-myc downstream regulated gene 4): Ndrg4<tm1Myta>/Ndrg4<tm1Myta> PMID:21636852
- Nf1: Nf1<tm1Cbr>/Nf1<tm1Cbr> PMID:11279521; Nf1<tm1Tyj>/Nf1<+> PMID:9054942
- Ngfr: Ngfr<tm1Jae>/Ngfr<tm1Jae> PMID:10762318
- Nlgn3: Nlgn3<tm1Sud>/Y PMID:17823315; Nlgn3<tm1.1Htz>/Y PMID:19360662; Nlgn3<tm1.1Htz>/Nlgn3<tm1.1Htz> PMID:19360662
- Nos1: Nos1<tm1Plh>/Nos1<tm1Plh> PMID:15158692
- Nos3 (nitric oxide synthase 3, endothelial cell): Nos3<tm1Gdk>/Nos3<tm1Gdk> PMID:10964974
- Npy2r (neuropeptide Y receptor Y2): Npy2r<tm1.1Hhz>/Npy2r<tm1.1Hhz> PMID:14997009
- Nqo2: Nqo2<tm1Bout>/Nqo2<tm1Bout> PMID:20861374
- Nrcam: Nrcam<tm1Gmt>/Nrcam<tm1Gmt> PMID:19540269
- Nrep: Nrep<tm1Wcw>/Nrep<tm1Wcw> PMID:18616608
- Nrgn: Nrgn<tm1Kph>/Nrgn<tm1Kph> PMID:11016969; Nrgn<tm1Kph>/Nrgn<+> PMID:11016969
- Nrn1: Nrn1<tm1.2Ndiv>/Nrn1<tm1.2Ndiv> PMID:22190461
- Ntan1: Ntan1<tm1Avar>/Ntan1<tm1Avar> PMID:10805755
- Nxph3: Nxph3<tm1.1Mami>/Nxph3<tm1.1Mami> PMID:16055736
- Ophn1: Ophn1<tm1Bill>/Y PMID:17728457
- Oprl1: Oprl1<tm1Hta>/Oprl1<tm1Hta> PMID:9707118
- Oprm1: Oprm1<tm1Loh>/Oprm1<tm1Loh> PMID:14499482
- Otc: Otc<spf-ash>/Y PMID:16497529
- Pafah1b1: Pafah1b1<tm1Awb>/Pafah1b1<+> PMID:10541472
- Pde1b: Pde1b<tm1Cvv>/Pde1b<tm1Cvv> PMID:12077213
- Plcb1: Plcb1<tm1Hssh>/Plcb1<tm1Hssh> PMID:17667964
- Prkcg: Prkcg<tm1Stl>/Prkcg<tm1Stl> PMID:8269510
- Prkn: Prkn<tm1Ccs>/Prkn<tm1Ccs> PMID:17883413
- Psen1: Psen1<tm1Tak>/Psen1<tm1Tak> PMID:15908021
- Ptger2: Ptger2<tm1Brey>/Ptger2<tm1Brey> PMID:19012750
- Ptpra (protein tyrosine phosphatase receptor type A): Ptpra<tm1Cjp>/Ptpra<tm1Cjp> PMID:12932834
- Ptprd (protein tyrosine phosphatase receptor type D): Ptprd<tm1Yiw>/Ptprd<tm1Yiw> PMID:10856223
- Ptprf: Ptprf<tm1Wjh>/Ptprf<tm1Wjh> PMID:15302123
- Ptprz1: Ptprz1<tm1Mno>/Ptprz1<tm1Mno> PMID:15689543
- Rarb (retinoic acid receptor, beta): Rarb<tm1Vgi>/Rarb<tm1Vgi> PMID:9883728
- Rasgrf1: Rasgrf1<tm1Sva>/Rasgrf1<tm1Sva> PMID:11640934
- Rgs14: Rgs14<tm1Lex>/Rgs14<tm1Lex> PMID:20837545
- Ric8a: Ric8a<tm1Aks>/Ric8a<+> PMID:16221497
- Rnf13: Rnf13<tm1.1Xgao>/Rnf13<tm1.1Xgao> PMID:22890573
- Rora (RAR-related orphan receptor alpha): Rora<sg>/Rora<sg> PMID:8577876; Rora<sg>/Rora<+> PMID:8848495
- Rtn4r (reticulon 4 receptor): Rtn4r<rgsc1836>/Rtn4r<rgsc1836> PMID:21645550
- Ryr3 (ryanodine receptor 3): Ryr3<tm1Tno>/Ryr3<tm1Tno> PMID:10719224; Ryr3<tm1Tno>/Ryr3<+> PMID:10719224; Ryr3<tm1Jms>/Ryr3<tm1Jms> PMID:10595520
- Scly: Scly<tm1a(KOMP)Wtsi>/Scly<tm1a(KOMP)Wtsi> PMID:22487427
- Selenop: Selenop<tm1Rfb>/Selenop<tm1Rfb> PMID:22487427
- Septin5: Septin5<tm1Wtr>/Septin5<tm1Wtr> PMID:19240081
- Sez6: Sez6<tm1.1Sest>/Sez6<tm1.1Sest> PMID:18031681
- Shank1: Shank1<tm1Shng>/Shank1<tm1Shng> PMID:18272690
- Shank2: Shank2<tm1Mgle>/Shank2<tm1Mgle> PMID:22699620
- Shank3: Shank3<tm1Yhj>/Shank3<tm1Yhj> PMID:21558424
- Slc24a2: Slc24a2<tm1Jlyt>/Slc24a2<tm1Jlyt> PMID:16407245
- Slc6a3: Slc6a3<tm1Mca>/Slc6a3<tm1Mca> PMID:9888856
- Slc6a8: Slc6a8<tm1.2Clar>/Y PMID:21249153
- Slc6a9: Slc6a9<tm1Jtc>/Slc6a9<+> PMID:15159536
- Slc8a2: Slc8a2<tm1(cre)Hssh>/Slc8a2<tm1(cre)Hssh> PMID:12818181
- Snap25 (synaptosomal-associated protein 25): Snap25<tm1.1Bark>/Snap25<tm1.1Bark> PMID:19043548
- Spred1: Spred1<tm1Hiin>/Spred1<tm1Hiin> PMID:19118178
- Stim2: Stim2<tm1Beni>/Stim2<tm1Beni> PMID:19843959
- Syngap1: Syngap1<tm1Grnt>/Syngap1<+> PMID:12427827
- Synpo (synaptopodin): Synpo<tm1Mndl>/Synpo<tm1Mndl> PMID:12928494
- Tacr3: Tacr3<tm1Jasi>/Tacr3<tm1Jasi> PMID:17558564
- Thrb: Thrb<tm2Few>/Thrb<tm2Few> PMID:11274423; Thrb<tm2Few>/Thrb<+> PMID:11274423
- Timp3: Timp3<tm1Osya>/Timp3<tm1Osya> PMID:19806081
- Tmod2: Tmod2<tm2Hzo>/Tmod2<tm2Hzo> PMID:12799133
- Tsc2: Tsc2<tm1Djk>/Tsc2<+> PMID:18568033
- Ube3a: Ube3a<tm1Jwf>/Ube3a<+> PMID:11895368
- Ubr1: Ubr1<tm1Avar>/Ubr1<tm1Avar> PMID:12882367
- Vdac1: Vdac1<tm1Wjc>/Vdac1<tm1Wjc> PMID:11907043
- Vgf (VGF nerve growth factor inducible): Vgf<tm1Srjs>/Vgf<tm1Srjs> PMID:18815270
- Wasf1: Wasf1<tm1Jsco>/Wasf1<tm1Jsco> PMID:12578964; Wasf1<tm2Jsco>/Wasf1<tm2Jsco> PMID:17215396
- Wfs1: Wfs1<tm1Koks>/Wfs1<tm1Koks> PMID:19041897; Wfs1<tm1Yoka>/Wfs1<tm1Yoka> PMID:18343518
- Zbtb20: Zbtb20<Tg(PDGFB-APPSwInd)20Lms>/0 PMID:17478722
- Zic2: Zic2<tm1Jaru>/Zic2<+> PMID:22355535

Further genes annotated to more specific terms (96):
Hnrnph2, Atp9a, Ptma, Sctr, Nxf7, Sorl1, Dlgap4, Eid1, Dyrk1a, Eml1, Tspan7, Crbn, Ank2, Ythdf1, Gripap1, Dgcr8, Lrrc4b, Iqsec2, Clstn2, Lrfn2, Sorcs3, Gnb1, Kansl1, Zdhhc9, Ddhd2,
Tafa5, Dnmt1, Supt16, Zfp804a, Ccdc88a, Mrpl3, Uqcrc1, Trmt10a, Hprt1, Pten, Nsun5, Adcy3, Stub1, Lhx5as1, Wwc1, Btg1, Tet1, Tardbp, Sipa1l1, Trappc9, Rbfox3, Immt, Gpr83, Marveld1, Chrnb2,
Dstyk, Gpr88, Nlrp6, Kmt2d, Lpar5, Sp4, Tafa2, L2hgdh, Gprasp2, Prex1, Ap1s2, Foxn1, Prrt1, Adgrb1, Tcf4, Kif3b, Folh1, Brd7, Adnp, Tmco1, Chmp2b, Fosb, Nedd9, Ftsj1, Vcp,
Rps23rg1, Scn1a, Slc12a5, Phf8, Ecrg4, Fgf14, Nfix, Pdxp, Vps13b, Kcnq2, Kif21b, C3, Kdm5c, Hfe, Ube2a, Fgf13, Nlgn1, Ngf, Dgkh, Trim67, Thoc2
